MSapapap
Caenorhabditis elegans, WormBase anatomy annotations

Embryonic cell of pedigree MSapapap.

Identifier: WBbt:0006685
Parent terms: is a body wall muscle cell from MS lineage; is a embryonic cell; is a VLL muscle

Genes expressed here (3):
- elt-6 (Transcription factor elt-6): WBPaper00004833
- egl-18 (Putative transcription factor egl-18): WBPaper00004833
- hlh-1 (Myoblast determination protein 1 homolog): WBPaper00001358 | enriched, WBPaper00061340

Genes expressed here: enriched, WBPaper00061340 (299):
bgal-1, R05D7.1, K11D9.3, F36F2.1, C33D9.8, F21C10.7, mlc-2, F13G3.12, F53G2.1, atf-4, rrc-1, pcyt-2.2, gly-4, let-2, pat-3, math-4, D2007.1, F13G3.10, R04B5.6, twk-31, pccb-1, W04H10.5, mig-17, sri-11, csq-1,
dhs-29, glb-8, acs-17, dlc-1, Y71H2B.4, fbxb-48, exc-5, C05D9.3, cwn-2, gta-1, W06A7.2, C16B8.4, C48B6.9, emb-9, spi-4, hsp-12.1, phy-2, test-1, ptr-12, icl-1, F53F10.1, zig-10, ins-6, C51E3.9, tni-1,
rsu-1, ZC247.2, pat-2, ttn-1, E04F6.10, ces-2, Y69E1A.5, Y57G11C.40, F09B9.4, lin-39, unc-54, F53A3.1, B0310.1, anmt-3, unc-45, ZK1058.9, C27B7.7, act-4, unc-44, C08F1.11, C07E3.9, Y73B3A.1, gstk-2, twk-18, ceh-13,
fkb-5, T09B4.8, upb-1, T22H2.4, unc-97, unc-15, unc-95, syg-2, fbxb-59, C27B7.9, ketn-1, W03G11.3, Y9C2UA.1, tln-1, tns-1, tsp-15, ric-7, R06A10.4, tmd-2, tag-278, pat-9, Y37D8A.2, tmc-2, unc-96, ncs-4,
ZK822.1, tnt-3, ttr-36, cah-5, T13H5.1, set-18, B0379.1, unc-98, M04G7.2, Y55B1BR.6, F19C7.3, D2063.1, acr-15, C02D5.2, F44E5.3, pqn-24, mlc-1, zig-7, myo-3, txt-14, T05G5.1, fbxc-24, mig-18, K02B7.3, EGAP4.1,
endu-1, T05A7.11, gsnl-1, pck-1, srp-1, F42H10.3, cpl-1, twk-8, unc-89, K08C7.6, lec-5, dim-1, R03E9.2, osg-1, clhm-1, epi-1, F07H5.13, ZC374.2, kvs-5, D2092.4, F48F5.6, T05C12.15, nid-1, cey-1, best-23,
rpl-7A, ceeh-2, sfxn-5, Y73F8A.26, cpn-3, T12D8.9, zmp-1, nas-28, syg-1, zoo-1, E04F6.9, fkb-4, cest-16, W08A12.2, T21B6.3, K08C7.7, unc-120, hsp-12.2, unc-68, sgca-1, lec-2, gst-22, F13H10.5, stn-2, F40F8.5,
F13D12.5, rplp-1, gpd-2, alh-8, cri-2, gei-15, ttr-35, F43B10.1, heh-1, alh-12, nrf-5, spv-1, hpo-28, F41B4.1, F21H7.3, F21D9.4, K07E8.6, pfn-3, F15B10.3, K09A9.6, T05A7.13, cpna-2, calu-1, Y47H10A.4, exc-15,
lpr-2, dys-1, deb-1, sgcb-1, lect-2, mtcl-1, ost-1, igcm-2, mtcu-2, strl-1, R151.1, pxn-2, mlp-1, T03G6.3, C05D11.5, fbxc-27, sup-9, dhp-2, C32E12.4, F44B9.2, unc-82, F31E3.2, lev-11, C48E7.6, ldh-1,
T13C2.3, Y56A3A.7, E01G4.3, C12D8.21, pat-10, cor-1, clec-233, mup-2, mlc-3, D1086.12, T22C1.6, F08F3.10, pcp-5, sup-12, let-268, cpna-1, mdh-1, pqn-42, W05F2.4, asd-2, K08E7.8, F20D6.10, tag-18, pqn-48, unc-87,
nssp-85, tag-196, pck-2, ikb-1, spp-10, gldi-9, T05A7.1, nhl-1, set-30, K02D3.1, F54D11.3, nas-39, spp-15, picc-1, CD4.1, F19C7.8, M03D4.4, Y45F10B.13, M03B6.5, clik-1, T10G3.1, C46G7.2, lbp-2, mxt-1, F46C5.6,
aqp-2, act-3, F10A3.11, unc-62, sgn-1, clh-1, lev-9, F47B10.8, D2045.9, T02D1.8, C49A1.10, ttr-16, mai-1, Y82E9BR.6, pvf-1, unc-27, Y60A3A.21, F37H8.5, agxt-1, C29F5.1, gpd-3, DH11.2, Y71F9AR.2, gana-1
